Organism: Mus musculus
Source: Gene Ontology annotations
Aspect: biological process
Evidence codes: IDA direct assay; IEA electronic annotation; IMP mutant phenotype; ISO sequence orthology; ISS sequence or structural similarity; NAS non-traceable author statement

Genes annotated directly (18):
- Cul5 (cullin 5): acts upstream of or within, ISO
- Dact3 (dishevelled-binding antagonist of beta-catenin 3): acts upstream of or within, IMP (occurs in small intestine; negatively regulates epithelial to mesenchymal transition) PMID:23580654
- Efna1 (ephrin A1): involved in, IMP PMID:20960543
- Epha3 (Eph receptor A3): involved in, IMP PMID:20960543
- Gata3 (GATA binding protein 3): acts upstream of, ISO
- Hpn (hepsin): involved in, ISS; ISO
- Il17rd (interleukin 17 receptor D): involved in, IDA PMID:25576668
- Ovol2 (ovo like zinc finger 2): involved in, IMP PMID:24735879; IDA PMID:28455959
- Pawr (pro-apoptotic WT1 regulator): involved in, NAS PMID:25472717
- Sdhaf2 (succinate dehydrogenase complex assembly factor 2): acts upstream of or within, IMP (occurs in epithelial cell of lung; negatively regulates epithelial to mesenchymal transition) PMID:23983127; ISO | involved in, IEA
- Spred1 (sprouty protein with EVH-1 domain 1, related sequence): involved in, IDA PMID:25576668; IEA
- Spred2 (sprouty-related EVH1 domain containing 2): involved in, IDA PMID:25576668; IEA
- Spred3 (sprouty-related EVH1 domain containing 3): involved in, IDA PMID:25576668; IEA
- Spry1 (sprouty RTK signaling antagonist 1): involved in, IDA PMID:25576668
- Spry2 (sprouty RTK signaling antagonist 2): involved in, IDA PMID:25576668
- Tgfbr3 (transforming growth factor, beta receptor III): acts upstream of or within, IMP PMID:17823118
- Trim62 (tripartite motif-containing 62): acts upstream of or within, IMP PMID:24890125
- Vegfa (vascular endothelial growth factor A): involved in, IMP (occurs in outflow tract) PMID:23863481

Genes annotated directly: involved in, ISO (4):
Foxa2, Pten, Tsc2, Usf3

Genes annotated directly: involved in, IEA; ISO (11):
- Mark1 (MAP/microtubule affinity regulating kinase 1)
- Vasn (vasorin)
- Mad2l2 (MAD2 mitotic arrest deficient-like 2)
- Sfrp2 (secreted frizzled-related protein 2)
- Sfrp1 (secreted frizzled-related protein 1)
- Foxa1 (forkhead box A1)
- Adipor1 (adiponectin receptor 1)
- Ppp2ca (protein phosphatase 2 (formerly 2A), catalytic subunit, alpha isoform)
- Epha4 (Eph receptor A4)
- Zfp750 (zinc finger protein 750)
- Nkx2-1 (NK2 homeobox 1)

Genes annotated directly: involved in, ISS; IEA; ISO (7):
Dab2ip, Dsg2, Fbxo11, Gsk3b, Kat8, Ldlrad4, Spsb3

Further genes annotated to more specific terms (3):
- Nog (noggin)
- Tgfb2 (transforming growth factor, beta 2)
- Fuz (fuzzy planar cell polarity protein)

GO term: negative regulation of epithelial to mesenchymal transition
Any process that decreases the rate, frequency, or extent of epithelial to mesenchymal transition. Epithelial to mesenchymal transition where an epithelial cell loses apical/basolateral polarity, severs intercellular adhesive junctions, degrades basement membrane components and becomes a migratory mesenchymal cell.
Identifier: GO:0010719
Parent terms: is a regulation of epithelial to mesenchymal transition; is a negative regulation of cell differentiation; is a negative regulation of multicellular organismal process
Regulates: negatively regulates epithelial to mesenchymal transition
Child terms with annotated genes: negative regulation of cardiac epithelial to mesenchymal transition (2); negative regulation of neural crest formation (1)
